Organism: Homo sapiens
Source: Harmonizome dataset CCLE Cell Line Gene Mutation Profiles
Set type: cell line
Association: gene-cell line associations by mutation of gene in cell line
Measurement: gene mutation by hybrid capture sequencing

Genes (83):
AAK1 ADAM17 ADAM28 ADGRG4 AKAP12 ARHGDIB ARID1A ASPH ATP11A BCR CACNB2 CASP7 CCR5 CDK11B CDKN1B CEP43 CHD1 CLTCL1 CREB3L2 CSMD3 CTBP2 CXCL12 DACH1 DDR1 EIF2AK4
EML4 EP300 EPHA6 FANCC FGFR3 FLI1 FN1 GLG1 GRAMD1B GRIA3 GUCY2C HMMR HNF1A ILK ING1 ITPR2 LYN MAML2 MAML3 MAP3K1 MAP3K14 MAPKAPK3 MECOM MIEN1 MN1
MSH3 MYCN NCAM1 NCOA3 NEK3 NEK8 NIM1K NR1H2 PAX3 PDGFA PIK3C2G PPARGC1A PRKDC RASGRF1 RECQL4 ROBO2 RPS6KL1 STAT1 STK31 STK4 TCF21 TEC TIE1 TLK1 TLK2
TMEM123 TNRC6B TP53 TRPS1 TTN TWF1 ULK3 VEGFC

Gene list: LOUCY
disease: T lymphocyte; acute lympho- blastic leukemia; t(16;20) translocation (Cell Line Ontology, CLO_0007375)
